Relations of Saccharomyces cerevisiae RPS27A in curated interaction databases, through Pathway Commons

RPS27A interacts with ADH1 (IntAct) [PMID 16284124]; CCR4 (BioGRID) [PMID 29158339]; COX20 (BioGRID) [PMID 27550809]; CYC1 (IntAct) [PMID 16284124]; DDI1 (BioGRID) [PMID 22815701]; ENO1 (IntAct) [PMID 16284124]; ENO2 (IntAct) [PMID 16284124]; FPR1 (IntAct) [PMID 16284124]; LEU1 (IntAct) [PMID 16284124]; LTV1 (BioGRID) [PMID 29155690]; NOC4 (BioGRID) [PMID 29361028]; OLA1 (IntAct) [PMID 16284124]; PAB1 (IntAct) [PMID 16284124]; PGK1 (IntAct) [PMID 16284124]; RPF2 (IntAct) [PMID 23788678]; RPL13A (IntAct) [PMID 16284124]; RPL5 (IntAct) [PMID 16284124]; RPN1 (IntAct) [PMID 16284124]; RPN2 (IntAct) [PMID 16284124]; RPS2 (IntAct) [PMID 16284124]; SEM1 (IntAct) [PMID 16284124]; SKP1 (BioGRID) [PMID 16432255]; SSA1 (IntAct) [PMID 16284124, 19536198]; SSA2 (IntAct) [PMID 16284124, 19536198]; TAL1 (IntAct) [PMID 16284124].
RPS27A interacts with TIF1 (IntAct) [PMID 16284124]; TOM1 (BioGRID) [PMID 27552055]; UFD1 (BioGRID) [PMID 12847084].